# KDM6A (lysine demethylase 6A) (part 2 of 4)

Organism: Homo sapiens
Source: TFLink, small- and large-scale evidence

Targets, continued:
RYBP, GGCX, CDON, HSD17B12, HR, TPK1, INSIG2, NRBP1, GRIPAP1, SLC2A4, CIDEC, ZNF736, ZNF442, LBR, ATP5IF1, MGLL, ATF7-NPFF, KHDRBS2, MYCL, ATXN2L, LRRC8B, RFX7, CCNC, GRB2, FIG4,
KNOP1, NOC4L, PLG, NBPF19, PDP2, GPHA2, DCAF4, TDP2, CDCA7, QSOX1, PARD3, CEP70, ZNF287, ACHE, HSP90AB1, TCEA3, PASK, HEMK1, CRLF3, GABPB2, L3MBTL2, IGFLR1, SIX5, CEP20, ETV1,
STK40, RBM4B, MESD, SLC6A8, STAM2, CAMK1D, AKAP8, MERTK, IPMK, LIMD2, FBXO22, FOXN2, GLOD4, SIGIRR, PRPF40A, TEAD3, CENPF, UBOX5, LXN, RPS6KC1, TCF4, TICAM2, QRSL1, ZNF333, HELB,
MAP6, PNRC2, C2CD3, EIF1AD, OSBPL10, SHROOM1, EFCAB10, CLDN15, FGD3, CD164, UTP3, TCP1, KRT18, PLOD1, TACC2, ARHGAP15, BTBD9, SLC30A1, VTI1A, RHOC, DERL3, POC1A, KIAA0040, RAB11FIP5, PGD,
ANKRD54, SPATS2, ENTREP3, ATP6V1G2-DDX39B, SEL1L, FBXW5, EXD3, LHX6, ZNF500, MYCBP, AURKA, ZNG1B, AKR1A1, ZNF582, ARPC1B, PAM, DDX46, TMEM14A, GANAB, H2AC21, NELFE, SBF2, C1orf74, MAPRE3, CUL5,
TBC1D9B, TNFRSF21, SNAP23, GYG1, VSTM1, GSDMA, SH2D3A, STK11IP, CRLF1, ZNF322, UTP14A, HSD17B1, SLC35E4, SLC2A6, TNFRSF4, FAM156A, RPL15, OCRL, TIMM22, ZNF474, EIF3K, SNX5, GRAMD2A, MACC1, ELP5,
CHCHD3, CYFIP2, RPLP2, TMEM51, MSI2, TAGLN, SGPL1, BICD1, MIXL1, RPS6KA3, RABL2A, DENND2D, AP1AR, EDNRA, KGD4, TOMM40L, MXRA7, DDX39B, BBS10, ZNF658, ZNF576, ARSD, SREK1IP1, PEX11A, RGS19,
PLCB2, NUDT17, LCN15, TLK1, HAVCR1, STOM, NR1I3, ECSCR, KLHL5, HNRNPK, DENND6A, CFAP97, FSIP2, CARD8, ZNF417, WDR48, IL36RN, TARDBP, CAPG, MEF2C, CALB1, SEPTIN9, C9orf152, DRC7, MICU1,
IMPA1, ZDHHC13, ARL16, ERP44, PLAAT5, RPUSD2, FLNC, MDP1, ZNF724, CDH15, FKBP7, ZNF513, PRORP, C1orf105, TGFBI, MAU2, CCDC121, GNL3L, CCDC124, NOVA2, ATP6V0E2, NSMCE3, ZNF564, ACP1, ACP6,
PLS1, DNAJC5, TDRD1, FARP2, WDR46, TMEM42, TBX18, SBNO2, LIN7B, COL6A1, SPATA13, GXYLT1, MEIS1, DPY19L2, GPR176, CCDC15, DUS3L, KLF7, GLIPR1L2, TIMM8B, CSNK2B, GJC1, PLAT, HSPA13, MMP2,
IGHV6-1, NADSYN1, BICD2, MMP11, JAGN1, MANSC1, MYO5C, FRYL, DCLRE1A, ARMC10, LYRM9, LCN9, PDZD8, ATRAID, RRP8, CASC3, TSR3, PBX4, ID2, HAT1, ZNF195, ATG3, INKA2, C14orf119, OPA3,
TMEM198, PABIR1, SIRT3, ATP13A4, SCG2, RPL27, OSER1, APBB1, FBXO47, ESS2, RRN3, POLG, GNG2, ZNF726, RAD1, LITAF, ATP11B, PLOD3, PPP1R15B, RPS27, TMOD1, TRPS1, NHSL1, SIRAL1, MOK,
NARS1, TMEM98, SPAG9, TSSC4, RPP14, TIMM44, TBCK, GNS, AXIN1, CSK, PIEZO1, SMKR1, RNF144A, SERINC3, CPAMD8, RIDA, MCM5, BMP2K, TNNC2, MKRN1, GALNT11, ARMC5, SCO1, HARS1, GALE,
PKD1L1, ME2, EPS8L3, SHB, PRR12, PCDH9, TRIM50, QPCTL, POLD3, RCOR3, ZNF672, NDUFS7, FBXO6, R3HDM2, ARHGAP5, SLC25A37, SH3GL3, CCDC159, MANF, GRSF1, SMC1B, ZNF514, PROKR1, PIERCE1, SEC14L1,
NAB2, DLD, TPD52, LEPROT, SLC30A3, NR2C1, SYT1, AP3M2, SYNPO2, SLURP1, ST6GALNAC3, CENPS, AXL, DIS3L2, TTLL7, CDC73, RAB24, MARCHF7, APOOL, GPR20, AREG, CRKL, STOML1, SLC38A8, ZNF321P,
STK16, INPP5A, TGIF1, EML4, YBX2, WNT5B, RBM34, TAF10, IPPK, SOX1, ZNF596, LYPLA2, ATG4B, CNST, EDEM1, HAGHL, MATCAP2, MZT2A, PAG1, TMEM37, IFT56, CLEC16A, ANKRD39, USP47, TIGD5,
CDS2, MEIG1, TRIM11, AMIGO3, BLOC1S6, CCNL2, GOLGA8A, SRPK1, RIT1, ARHGEF4, DHRS12, RFLNA, MAPK3, TDRKH, LGALS3, SEPTIN7, CDR2L, NDUFA11, SLC17A6, ZKSCAN3, RNF114, RFWD3, AKAP5, ACKR3, KCNK12,
PTK2B, SERPINF1, GALNT14, ISY1, RCN3, TSPAN5, MTMR12, SSRP1, SPPL2B, FAM43B, TRIM26, VCAN, UACA, ATP11C, ALKBH2, RPL19, EIF4E, SEC22A, TCHP, KRABD2, B3GAT3, NDUFAF5, DDX19A, RAB40C, CACNB3,
ACTR1B, ZNF850, SWSAP1, BMAL1, FEM1B, GPN3, ZNF805, PEX3, MAK, FGFR4, LOXL4, WNT2B, CCDC32, ATP5F1C, PSMA3, ARRDC4, RWDD2A, TSLIG3A, ZNF684, RPAP3, GTF3C5, B2M, SELENOS, NKRF, CCDC97,
SAP18, RBBP4, RHOBTB2, TRIP6, TIGD4, C1orf122, ARHGAP17, SSBP1, SRP68, THAP3, DNAJC14, ARF1, GPR35, KAT2A, NIT2, CDCA8, IQCC, KPNA3, NUP58, GCLC, MEGF6, APOB, IRGQ, EFCAB7, TBCCD1,
FRMD4B, LHPP, KDM5C, YPEL4, SMIM13, RTF1, DST, BORCS5, BCKDHB, XRCC3, TMEM53, NIBAN3, ADAT3, ABHD1, MECR, SLC5A2, MYO18A, ADAM8, BMPR2, FBXO43, PLPPR1, NOSIP, ZNF584, CDC42EP2, RNF138,
CCDC18, PSMD6, FAM174B, ABHD3, PHF3, GRM8, PTPRE, P2RX4, SH3KBP1, ACOX1, FDXR, ACTG1, USHBP1, BRD7, ATP5PO, USP20, ESR2, ACOX2, TMA16, ZNF280C, CORO1C, KIAA0753, SAMD4B, PGCKA1, CEP19,
POLR2J3, TCAF2C, ARL6IP1, ZNF772, ZKSCAN2, CROCC2, BBC3, PCNX1, CD19, KRTCAP3, ACACA, MRPL36, LONP2, PFDN5, KCTD13, PNMA1, ZNF623, TRIM28, OLFM1, TFE3, PLEKHB1, MESP1, STYXL1, CCNB1IP1, C6orf47,
ANKMY1, DROSHA, PCP4, LRRC8C, SS18, NUP35, AAMP, MFN2, SMIM20, TSPAN3, BOLA1, POLR2M, PFN4, NRIP1, ZNF83, MTA2, SMAP2, MED27, ANKRD18B, PI4K2B, XPR1, TNK2, CARD16, RNF19B, YARS2,
ELMO1, ZMAT2, NCOA7, PTOV1, ABRAXAS2, EMC2, EFNA5, NCK1, PPP1R3B, EBAG9, FGF9, ARMCX3, MNS1, BCAT2, RGL1, ZNF587B, ARSJ, RPL23A, LGR6, ELF2, YTHDC1, TEP1, NUP37, TMEM120B, TAS1R1,
PDGFA, HYAL2, C9orf50, IFRD1, STARD6, FHAD1, LARS1, VSTM5, ROR2, SIPA1L1, DCBLD2, ATP6V1E2, ZDHHC16, BTBD19, TTC33, UBA3, DOCK3, SEC11A, DDX41, SLCO2B1, YARS1, SLC9B1, PLRG1, TSPAN31, PLSCR3,
ARPC2, PTK7, DDX42, NAA40, RHBG, BCL7B, VPS39, ZNF836, HRH3, BIRC6, ATOH8, ZNF155, GFY, H2BC13, NFKBIE, NAALADL2, MMAB, SLC35A1, RNF13, CABIN1, SLC33A1, MRPS27, NDC80, SGMS2, TP53,
SNRNP27, GPCPD1, AP2S1, TAF1B, VCL, STMN3, OSMR, ZNF692, ADM, PPP6C, APOC2, ZNF577, BMERB1, ABHD12, PLXNB1, NUP88, WDR37, ECHDC3, DCAF1, FKBP3, MRPL24, JARID2, REPS1, VPS26A, OTOA,
COX6B1, COX16, ZNF212, RAB3IP, LMNB1, SH3GLB2, COMMD1, UQCRC2, HACD1, AKT1, ERCC1, CPNE1, SPTAN1, MAPK10, FAIM, U2SURP, KRT19, MCM3, FLII, IQGAP2, BTN2A2, STIMATE, IKZF4, ZNF618, SPCS1,
TPM3, WDR77, PRPF18, ZBTB39, CFAP58, ZNF106, MTX3, POLM, RPTOR, GINS3, COX20, RASA1, DAZAP2, PRKD1, SLC3A2, MPRIP, CTIF, PPP2R5B, DCLRE1C, DOP1A, ZNF660, ECPAS, SNX15, CCDC59, PPP1R9B,
TFAP2C, ZBTB24, RAPGEFL1, UQCRB, INTS3, PARP6, CEP120, NONO, FXR1, MZT1, NFKB2, PECAM1, GIPC1, RALA, MAP3K6, TMEM121, UBE2E2, CLP1, XPNPEP1, HK1, PARS2, ALG6, KLF10, SYS1-DBNDD2, MSRB3,
SPSB4, INPP4B, IGLV3-21, CALU, ST3GAL4, DDIT3, SLC22A7, INTS8, ARHGAP40, COL9A2, FNIP2, PRP4K, INVS, DUSP10, NICN1, SPATC1L, RHOBTB3, GATA3, SURF1, TIMM23B, FAM120AOS, COX17, GLOD5, MAPDA, TSPYL4,
INPP5K, RP9, OPN3, INTS2, CENPL, PEBP1, FAM204A, BCL3, ICE1, PDE1B, ITPR1, NINL, ANK2, COPZ1, PHF5A, GH1, ACVR2A, MYO5B, CPPED1, ZNF184, ADRA1D, FNBP1, ZBTB43, ZNF761, DYRK1A,
C1GALT1C1, SPATA6, CHAF1A, C1QBP, PRKAB2, SDCBP, PCMTD1, KICS2, NUDT6, ST6GAL1, TLE3, C19orf12, GEMIN7, SOAT2, SLFN12, MAP4K1, IL1RAP, SF3B6, ZC3HC1, GNG3, JTB, EXT2, NDUFV1, FMC1, DNAAF6,
POLR2H, SERPINA7, CACNA1H, RPP21, ARL10, SNRPF, MTUS2, NUDT18, GLO1, TNKS, TSLIG3C, UBE2E3, CTDSP2, PPM1H, HPS5, AHCTF1, STT3B, MRPL3, ZNF816, LAMTOR3, ELAC1, NRP1, CD58, MAGT1, PHF14,
C9orf78, TIMM50, KBTBD4, RECQL5, PTP4A3, ZNF383, ARB2A, SZT2, LUZP1, SHPRH, MMS19, VAX1, SHC4, L3MBTL1, THAP10, ARMC7, PSMC4, NARF, TAF4B, TRAK1, ZNF496, SYCE2, FMO4, GRTP1, CPM,
ZNF410, DORIP1, SLC60A2, ZNF549, MRPL40, ANKRD46, HDAC5, GSR, CTSA, TRAPPC8, NLRX1, INO80E, ANAPC15, NOP16, PARP11, FBXL17, KCNE3, PCIF1, ZNF384, CDK11A, PLCXD1, NKD2, SSBP4, GPX2, TULP3,
CDHR3, MBP, LTB4R2, DENND4B, TLCD5, NT5DC3, C6orf89, SLC4A2, OVOL1, TMEM128, ARHGEF10, RPS21, USF2, C1orf54, RAP1GDS1, SLC25A18, LCN8, JMJD7, CACNA1C, VAPB, MCM6, SAA4, C1orf226, SMG7, IL18,
SET, FAM114A2, MFSD1, DIXDC1, HINT3, HNRNPDL, PJVK, DENND6B, PCGF5, PIBF1, RCL1, ZNF624, PRR3, NFYB, SLC38A9, NXT2, CAND1, STMP1, RILP, NPHS1, DMWD, OXSR1, HROB, ABHD8, LYSMD2,
MARF1, KCNQ5, MED1, CNP, LIN7C, PWWP3B, SCUBE1, LZTS3, TUBB2B, PRKCI, TLCD1, GABRE, LRRC59, TMEM179, NCOR1, ADAM11, MATCAP1, RSPH1, RAB11FIP3, LURAP1, MRPL1, TMEM177, ZNF160, STAP2, CFAP418,
TIMELESS, GPR161, MUC3A, VPS28, CBX3, C11orf52, CNR2, AKAP1, TMEM266, ZNF225, RAD51, HK2, MRPL41, SLC16A12, GIN1, SLC13A3, GPAM, HOOK1, RAD54L, MIS18BP1, WDR4, PCBP1, HTT, PRIM1, ELP6,
EIF5A, CTBS, TMEM231, POGLUT2, ZNF540, RAB1B, TUBA1B, ITGB5, LRFN3, ABCC11, ORM2, TRPM7, CLCF1, AADAC, GPATCH3, HOXA10, DCUN1D5, CCDC137, MUC12, SENP3, CLOCK, H2BC14, EPHB2, APEX1, ARHGEF19,
PKD1L2, HSDL1, MB21D2, PDE6D, EVI2A, PKD1, SFXN5, DUSP3, RAD21L1, TEAD1, RPH3AL, MFSD11, CDCA2, AHDC1, HEXB, MRM3, PIGU, ECT2, CDK4, SRI, ZNF687, PRRT3, ANKRD31, TRMU, HAMP,
CCDC157, THSD4, APPBP2, CLTA, ZNF561, LRRC27, COG1, NCOA2, ECHDC2, KLHDC7A, FAM13C, YBEY, DDX1, VIRMA, TTC13, RSPH14, BAP1, PATL2, VDR, RHBDD1, GPT, ELK4, VGLL3, SHH, TRMT44,
DCAF13, P2RY8, MFSD6, WDR64, RPN2, VPS53, CEP104, TMEM41B, PLPPR2, SAMD3, NARS2, DGAT2, ASPSCR1, MT1F, TLDC2, DTWD1, PLAGL1, KBTBD6, CAMSAP3, PRKCE, MBD1, C19orf81, TMEM220, IRS1, LARGE1,
PPIF, PLA2G12A, PHOSPHO2, ZNF34, KIF18B, MTMR11, TTC5, GJB6, ATP8A1, CHRNB4, PUM2, MRPL14, EFR3A, N4BP2L1, MRTO4, RNF113A, NRAS, C2orf42, TP53RK, RHPN1, ZNF461, TRIM39, TRIM24, PQBP1, RNF39,
DYRK3, ZNF808, BRF1, GYG2, PUF60, SCYL2, SMAD9, SHCBP1, NMT2, NMT1, TSSK6, TMEM217, KTI12, CEP131, REXO5, BCL9L, RACK1, ELMO3, JAG1, SIX4, CDC42BPB, MIR9-1HG, NEGR1, SERTAD2, KAT6A,
ZNF787, DCAF8, DHODH, NFE2L2, MPG, PDPN, FGF18, IFFO1, TRAF2, PTDSS1, CGB7, METTL15, TMEM86B, SLC22A4, TNFAIP1, CLDN14, ADGRG1, IYD, ZNF486, DUOXA2, GFOD2, TOR1A, FXYD3, SMG9, DISP2,
HSD17B7, HMGA2, DDX25, MBD4, LSS, ZNF843, KDSR, COBLL1, MAST1, ZNF700, TRMT13, UROS, SALL2, SYNCRIP, COL22A1, GDI2, CARHSP1, ZNF580, PAOX, C5orf67, MACROD2, CCDC117, BANK1, BASP1, ANP32B,
ALDH3B1, FGFR1OP2, MIA3, CRX, DLGAP3, SH3RF2, BCL2L11, TMED1, THEM6, N4BP2, DIP2C-AS1, EDN1, GBA2, MRGBP, TMEM170A, TYW5, SLC22A11, PYCR3, SLC25A14, NCBP3, B3GNT2, RAPGEF5, NCKAP1, CYP8B1, PAFAH1B1,
CNPY4, NPL, SLC39A3, NOL7, ADD2, ARHGAP31, S100A14, C19orf38, AHCYL2, USP38, RETREG2, IPO5, PHRF1, SOX5, ZNF57, BZW2, FBXW8, EIF2S2, CBR1, SLC41A1, PSMD1, SNAPC1, ATM, ZNF575, CNOT6L,
MCPH1, HDGFL3, BACH1, TXLNG, PRKAA1, GCLM, ZZEF1, PCMTD2, FPR1, EMSY, POFUT1, FOXG1, ADAMTSL2, MPP7, RPL4, GGPS1, ANP32E, OSGIN2, ZUP1, POLR2J, PTPN7, ENDOG, HEATR6, DDX47, FERMT2,
KMT2A, RPUSD4, NOAZFP, ATP9B, TNFAIP2, MROH1, ZNG1F, TRIB1, SAMHD1, RBM17, MPC2, SMARCAL1, FUZ, DAPK2, PDK1, NUBP2, ALDOC, MNX1, VIM, RABAC1, RHOH, B3GNT5, RBM48, HAUS7, UPF2,
FAM107B, ABHD14A, FGF7, ZFYVE1, NOP53, MRPL52, TRMT1, CUL2, DNAJA4, VGF, STARD10, EFNB1, ALKBH4, DTD1, UQCC2, PCMT1, C19orf25, TIGD2, ZNF175, NFYA, TTC3, ACSF3, ATRIP, MRS2, C7orf57,
MAP1A, NTMT1, NCAM1, FRAT2, AQR, ATP2A2, TMPO, UBE2D3, SMC5, PNPLA8, PRC1, ERO1A, TXN, TMEM170B, RERE, TNPO3, DNAJC5B, ZXDC, DAGLA, CLCN5, CLK3, MORF4L1, CIAO1, ZFTRAF1, YIPF4,
ZNF90, RABGAP1L, NCLN, TIPE2, FAM241A, MSH5, RPL36A, PPP1R11, HIRA, CLVS2, CUEDC2, SLC2A3, HCN1, TMED7, PPP3CB, ZNF169, PPME1, BBS12, H2AJ, CDK6, FNBP1L, HASPIN, ALKBH6, ACOT7, DCP2,
ALG9, HEATR5A, FYN, BSG, HOXD8, SLC12A8, RBPMS, RBSN, AGL, ZNF839, ZHX1, ABHD4, TNRC6B, HNRNPH2, G6PC3, CTBP2, GTF3C3, NEDD4L, PRXL2B, ING4, RRP1, SIRT7, ATRN, GINS2, OR51E1,
GARIN5B, LRP11, RND3, EXTL2, TFAP2B, APOA2, SETDB2, GOLGA7B, ACSL5, UNG, PPIB, FRG1, RAB2B, UPK2, CAT, ADHFE1, ANAPC10, COPB2, RCC1, IGF2BP2, TBC1D7, SORBS3, PRMT9, DNAJC21, GID8,
SPG21, B3GNT3, PLCG1, TOX2, ZFAND5, LLPH, PIWIL2, FBXW9, COL19A1, TGFBR2, BAG6, FLNB, RPLP1, USP16, KLF13, ZNF589, NAV2, BMPER, ERV3-1, TPI1, ZNF341, SYTL2, MTCH2, LPGAT1, TBC1D2,
SSUH2, IL11RA, MKNK2, CTNNB1, SNX4, HS3ST3B1, MRPS25, TRIM37, APOC3, TBC1D12, ATP1B2, DIAPH1, SLC25A24, PDE4D, LRRC47, MTERF3, SRSF8, GLRB, FAABTP, INTS9, PLA2G2A, LHCGR, NF1, ORC2, TRNP1,
C1orf167, SGMS1, TMTC4, TSC1, NUBP1, COQ2, ANKRD34B, TUBB, PTCH1, RFNG, CCDC126, TMEM43, KPTN, MSMO1, RPS15A, UMAD1, ISOC1, CLDN12, APTX, COPS6, MRPL51, TLR5, DPP3, IFITM3, AKR1E2,
SDHB, VCP, CTSV, FAM186A, TMEM184C, CHCHD10, HSPBAP1, TRAPPC10, UBR3, DLGAP1, RPS18, CCDC142, FAM53B, PPP3R1, ASIC3, ERCC4, PPP1R8, PKNOX2, ATP6V0B, FOSL2, MYO10, SLC35F6, C6orf132, ARL4C, TESMIN,
MRPL42, USP8, GTF2H2C, MAFA, ITGB1, UTP15, CDH17, SEMA4B, SMAD5, TMED5, TTI1, CIAPIN1, WDR82, COG2, ASMTL, CLEC11A, CYP46A1, TAP1, LEF1, ZNF551, CPQ, WWOX, NRIP3, RITA1, FKBP4,
POLR2L, EPC2, EPHB4, BRCC3, MMP17, COX7A2L, NEMF, CDS1, GK5, TPM1, MTR, SLC4A1AP, C1S, TRIM25, MICOS13, CRYZL1, BDH1, VCAM1, SVIL, KCNN4, ARHGEF12, C2orf69, APBB1IP, TNFRSF14, ACER3,
ZNF275, KDM6A, LTA4H, CLIP4, RBM8A, INPP5B, BTD, DRC1, CUEDC1, ADTRP, SPO11, UBE2Z, TMEM145, ESX1, ERCC6L, PEAK1, GPR180, RBFOX2, DNASE1L1, SNTA1, LEMD3, ITGA1, GMEB1, ZBTB9, PRMT3,
ASB6, CDC42BPA, ATP5MC2, ONECUT1, FAM227B, CDK16, BCORL1, KRT8, MYL11, SMAD1, SENP5, MYLIP, MAP1S, PNCK, LYNX1, SNRPA, DNTTIP1, RPL17, CLPP, IDNK, TUBG1, AKAP11, MED4, NBPF12, PIAS2,
CRYM, KXD1, SKI, VDAC2, SCUBE2, SH3BGRL3, STRIP2, NDUFC2, CSNK2A1, ACOT2, GPM6B, ADO, SRPRA, ASPHD2, BMP1, PUS1, AGFG1, NABP2, CSNK1G2, ABCC5, ACTMAP, CABCOCO1, C1R, UQCRC1, TOR1AIP1,
FGFR2, SCG5, EIF4A3, ELK3, IDH3G, NUMB, GORASP2, TXNDC12, SKOR1, ZNF627, CLIP1, VEPH1, PBX1, HACL1, EBF4, CDC50B, CPSF4L, CHID1, TMEM95, PRPF3, PIDD1, BPTF, ANKZF1, SERINC1, EEPD1,
FBXL7, BTK, QARS1, CNOT11, NME3, BTBD10, FAM219B, TMEM255A, ABCC2, ZNRD2, HOXC5, CHSY1, PGP, CNIH2, VRK1, PXK, TSEN2, FBXO9, ARK2N, CRAT, TAPBPL, IDS, SFTA2, OGFOD3, TOR4A,
ZC3H6, NPC1, DET1, RPS14, NFATC2IP, YES1, INTS5, RGS10, EGR3, RIC3, RASAL1, PDXK, MRPS10, CTSB, AASDHPPT, PSEN1, WWC3, BLOC1S5, TPRG1, FSIP1, AFAP1L1, AMN1, MTM1, LYST, RAB43,
RTL8C, GNG5, CFAP46, CHCHD2, KAT6B, SLC4A8, MT-ND4L, RAB39B, B3GNT8, ZNF354C, GHRHR, METTL2A, TMPRSS4, TMUB2, KIF1C, LRIG3, POLA1, XRN2, BFAR, RAE1, WDHD1, MAP3K12, KCNT2, C22orf42, NCKAP5L,
RGCC, RRS1, RTN4, SUDS3, CCDC34, NECAP2, NUP188, TLX2, CBS, TLK2, DCBLD1, GTPBP4, ASNSD1, TPX2, ZNF317, BTBD8, FAHD2B, GTF2A2, PROZ, RP2, NIPSNAP1, CFAP206, EXOSC6, PHOX2A, FLYWCH2,
ARIH1, MAP2K7, PPDPF, ZGRF1, PPIP5K2, NHSL3, IRF9, UBE3B, ZNF546, LRCH3, CTDSP1, PRPF40B, RAB1A, RETREG3, ARHGAP27, HACL2, COG8, CD2AP, ARID5A, GNAI1, ADSS1, LACTBL1, DNAJB4, FANCI, HSP90B1,
C17orf67, PAIP2, SLFN11, KLC4, GNL3, PPM1J, YIPF2, COX10, SLC25A27, HOXA2, KIF3A, EZH1, ZNF784, HMGN3, KIAA1191, KCNB1, BMP8B, ALDOA, PPARA, CRACR2A, PPP2R2A, BEND4, EMC4, OSGEPL1, TICRR,
MYH7, DDX60L, PCGF2, RPL11, CHD4, ETV5, SLC35B2, RIPK2, CYP51A1, DCAF6, DDB1, HNRNPLL, GSPT1, RNF222, FAHD2A, SETD3, MRE11, DQX1, UBE2C, ZNF579, SFN, SCGB1D2, GRK4, F3, SSBP3,
SH3PXD2B, SLC44A4, ATF7, NLN, ZNF416, BIN3, PYROXD1, REST, STXBP2, PROS1, NR0B2, MAPKAP1, HNRNPA0, OSBPL7, GRB10, STX10, PDE7B, TTC39B, SDHAF3, TRAPPC2L, NR6A1, NEBL, METTL5, IGFBP7, SKAP2,
SELENOM, BBS7, JDP2, HDAC4, VLDLR, WDR7, ATF2, RPAP1, NUFIP2, FAM110C, IWS1, BCL2L12, SWI5, TUBE1, CALCOCO1, PDF, PDHA1, JAM3, FMN2, AGO2, POLE, ZNF33B, ESR1, WFS1, EXOC2,
MAT2B, TNFRSF19, MRPL19, ZNF608, OLFML3, SF3B3, PER3, TCFL5, UFL1, EXOC6, TERF1, DMAC2L, PIP4P1, DDX23, BAG5, FKSG59, ZNF202, PPP4R4, TP53I13, LRRC42, ZNF706, MCRIP2, DCUN1D1, FAF1, EIF4A1,
CFAP221, ITGAE, STX3, DAGLB, PTPN4, SEC63, ZFHX3, GFPT2, NBR1, ASB7, CORO7-PAM16, DDX27, UNC13B, PHYKPL, CUL9, FBXO48, NUDC, DNAJC8, DNAJB6, DRG1, C15orf62, BTBD1, TK2, GCNT2, POLE4,
RPL14, TMEM38A, RABL6, ARHGAP45, GAR1, HOMER1, DIABLO, SAMD8, COX6C, CDK20, HLTF, USP48, SPTLC2, EEIG1, MAGOH, FLRT3, CPSF3, SLC6A15, HSPB6, SLC35D4, ZNF282, WDR47, TFAP2A, ALG5, VIL1,
GSTK1, CLK2, ZNF583, RBM25, CDYL, CYP2D6, SYAP1, IGFBP5, LGI1, EDRF1, PLCD3, DAW1, RRP12, HECA, PIGV, HS3ST2, GNA14, TP53BP2, OTUB1, SIRT2, RPP30, ZNF354B, ZNF548, STRBP, EPS8,
C17orf100, TMEM127, MTURN, WDR26, DPF3, SLC33A2, RPP40, SEZ6L2, INO80B, URI1, SYDE2, KLHL32, ZNF331, ATG4D, TIAL1, SMAD4, CEBPA, ARL6IP6, VAX2, DEMA1, ZNF707, RELL2, GTF2I, QDPR, RASGEF1C,
ZSCAN12, AP3S1, DIP2C, DCLRE1B, ZNF235, FHOD1, MT-CO3, BRMS1, SERINC4, CP, ARF3, ALLC, PNP, RUFY2, TSPAN18, NIPA2, ASNS, ASH2L, TFF1, MB, ZBED5, SLC22A23, DEPDC1, ABHD11, SUSD6,
RAB4B, HSPA5, B4GALT2, CFAP251, LFNG, CETN3, HS1BP3, HSD17B6, KLHL4, PLEKHG1, HIPK2, NPPB, CYB5D2, RAB6A, TLE1, RNF14, SHPK, RUMY1, TRGV1, ARMC9, BHLHA15, TMPRSS7, SLC39A9, NUDT4B, ALS2,
EMD, PGPEP1, QSOX2, PAQR7, CLK1, NENF, UBE4A, KIF5C, GFER, QTMAN, THAP2, GLIPR1, ANKHD1-EIF4EBP3, CREBRF, METTL9, EEF2K, TMPRSS2, FOXK2, IRX2, LYSMD1, RNF43, SLC12A7, ADAD2, NUDT14, TMEM214,
ATPAF2, TTC28, ZNF432, TRNT1, SUCLA2, RNF10, MPZL1, SP140L, PSMD2, CFAP68, LIPC, CCDC30, TMED6, GPR87, RPL7L1, PEA15, FAM3B, KLHDC10, ABT1, SNED1, TRARG1, INSL6, SELENBP1, DCTPP1, RAB11A,
DNAH12, MMADHC, ECD, SLC4A3, TC2N, RHEX, LAPTM4B, EFEMP2, NSG2, ACTN1, CYSRT1, ZDHHC6, PRR4, SNAP91, TACC3, MRPS26, GKAP1, S100A5, GPX4, SLC25A38, CTSL, CAMKK2, CA2, GRIK4, TIPARP,
IRF3, STAP1, SKA1, NXF1, ETF1, RFPL2, FKBP2, CHD1, SLC19A1, FASTKD4, MMGT1, MAN1A1, SAXO4, KSR2, SOWAHD, LMO4, ACRBP, TRAF6, HOOK3, CENPT, TLE4, DNAJC6, SCN4B, JAKMIP1, NEK9,
FAM50A, CHMP1B, LIPH, NUDT22, MYH10, LAMTOR5, RTBDN, ISG15, MAPK11, TRABD2A, SEPSECS, EPDR1, CTNNBL1, DUSP8, ZNF799, CLDN1, COL27A1, LACC1, CGN, XAB2, PIK3C2B, NOPCHAP1, SYN1, TOP2A, SFT2D3,
SUGP1, MEGF9, METTL16, DHRS11, ATL3, TCTA, DIAPH2, ECHDC1, PLEKHO1, MPV17L2, KCNK17, THOC3, WASF3, RAB7A, LSM8, FGF22, DPM2, FOXP4, PRRC2C, ADSL, SLC27A4, MED13, DAAM1, RAB2A, CREB3L3,
AHCY, ZNF746, OPTN, RELN, C2CD2, RNF126, EXOSC3, ABLIM1, RPL29, PANK1, TPRX1, GCAT, SKIDA1, GARNL3, HCCS, MTOR, FABP1, PTRH1, USP31, CYB5A, HSD17B4, PRDX6, RNPS1, MAP3K11, AK7,
DEPDC1B, CIAO2B, TTC19, SMOX, SPPL3, TNFSF9, ADISSP, FRMD5, EFCAB13, BORCS7, TBC1D10C, CBX4, ZNF638, SOBP, USP2, ENO1, ARHGEF37, KMT5C, LINGO1, CCDC194, RPS17, PSORS1C2, MAP2K3, SOS2, TYW1,
ADGRF3, ALDH16A1, CTNNBIP1, KCTD20, VEZF1, PSMB7, NEUROD4, GOLGA5, LRRC56, ZNF502, LPIN3, RPS6KA5, KLHL21, PAF1, RELCH, EVI5L, CPLANE2, FARSB, VPS36, ATG12, DRC3, FAT1, TRIM45, CPSF6, ASB8,
MTA1, PKDCC, RGL2, AP1G2, KDM4D, CFTR, SYTL1, PTEN, AXDND1, ZNFX1, GPRIN1, JAKMIP2, H2AC25, USE1, PIK3R4, CFL2, ATG4A, GPR19, EOLA1, TSPAN10, CRIM1, ZCCHC4, KLF16, MBOAT7, SLC45A4,
DCP1B, CFL1, EXOSC2, AGPS, ATP6V1A, POU2F1, RBL2, MMP15, TOM1L1, RBMS1, RFC4, ECI2, F5, MYL1, RPS5, GPR85, PXYLP1, METAP1, C15orf61, ECE2, OR4K15, ZNF423, ATRX, RAB11FIP4, PTBP1,
TMPRSS3, UPF3B, FOXK1, ERVFRD-1, CDKAL1, SORCS2, TMEM50B, STOX1, CPEB2, GPR3, ZNF586, GRPEL1, CYP1B1, AKR1B1, EOGT, ATP2A1, HPX, SPATA24, PYY, CNGA4, HDAC8, CASS4, LPAR5, FBXO38, ATF3,
ANGPTL6, SMAD7, HRG, PTPRD, GOSR1, ADAMTSL3, ZNF197, PROX1, ZMYND8, CERS2, CC2D1A, GDF5, MTHFR, RPS7, TNFRSF12A, ATXN1L, KRT13, SEC61A1, ATP1B1, ATAD5, CASK, PUS3, SARS2, SHLD3, NXN,
ARL4D, KIF26A, FAM20C, NRG3, HDAC11, TRMT5, PSME1, SND1, TOR2A, CASTOR2, PLXNA2, DMTF1, PHF13, ANAPC1, COMMD9, YLPM1, PRDM2, RLN1, SART1, CLBA1, SMG5, GLDC, PDX1, PHYHIPL, EML1,
ZNF449, SLC2A14, TBCEL, CSRNP2, TMEM94, DEPDC5, ICAM2, LSM14A, RNF207, RNF180, PPIL6, CNOT3, CNOT12, SLA, CITED2, SF3B5, HJV, PIM3, COL13A1, CAMK2D, DAD1, AHRR, PIGG, THBS1, WIPF2,
C2orf68, RNF40, PRSS54, UBXN2B, RERG, RPS6KA2, B4GALT6, DHX37, UPP2, TRPM3, USP25, HTD2, GPN1, LTBP3, FAM43A, AMBP, RELA, MPHOSPH8, SLC16A4, RECQL, FUBP3, SMIM19, CRK, H2BC9, TDP1,
KDM4C, ANKRD35, SNX25, MBD3L1, NUP62CL, FAR1, CORO7, DNAJC1, TRABD, ABL2, DOCK1, PPP4R2, RELL1, FAM168B, AIG1, SCLT1, DPH1, TBCC, ZC3H7B, POLA2, CCR9, RAD51D, TOM1L2, SMC3, MCF2L,
BCL6, SGSM1, GRB14, ZC2HC1A, ERLN, SPATA2L, AFTPH, ACACB, SPTSSA, MDM2, UGGT1, ERLIN1, JAK1, LSAMP, SP4, TEPSIN, NCR3LG1, ACYP2, CUTC, GPR157, CALHM2, RPL18A, ALMS1, TCERG1, PIM1,
TUBB4B, PRDM10, ZSCAN22, COG5, ATG101, F2RL1, EMC1, RNF166, DNAAF5, SLC17A2, RPL39L, IFT46, MRPL39, DIRAS2, IFT43, PTPN1, SLC4A5, CNOT6, INTS14, BARHL1, FUNDC2, NDUFAF7, DBP, NUB1, CALCA,
SP100, PLEKHG3, ENOX1, NRDC, NXT1, ASB13, TMEM91, MRPS5, SHQ1, KLRK1, ELMO2, TMEM102, CARS2, SNRNP35, MCL1, DSE, SUMF1, ARVCF, TAOK2, YAE1, AGMAT, EIF2B3, LRRC23, HIGD2A, JSRP1,
TMEM59, APOO, ZNF250, FSD1L, ZNF229, CCNE1, EBP, ERICH6, BRPF3, TANGO6, ZNF791, HDIP1, GSC, TMEM218, PRKDC, NDST3, GLTPD2, ZNF281, PRKAR1A, SIX1, CHADL, ARHGEF2, PPP1CC, SLC15A3, TRAPPC4,
APBA2, SPACA5, CCDC66, MFAP5, ALG2, MECP2, ZKSCAN4, SUSD2, ZBED8, IGHV1-3, SHMT1, SEMA3B, TATDN2, PHF12, CASZ1, MRPL22, MICOS10, ST8SIA1, CDIP1, RBAK-RBAKDN, SAMSN1, MTRFR, DPP4, TP53I11, CWF19L1,
SNX14, RAC1, WNT1, PEDS1, SMG6, F11R, GRAMD1C, NUP98, SERPINI1, SIRT4, TZMP1, DUSP18, PCK2, MYC, RMI1, EBF2, ERLIN2, CYB561D2, PLA2G4C, BEND3, VPS33B, HOOK2, SAP130, ACADSB, TMEM45A,
CORO6, CREB3, ZNF16, ZFP64, GGNBP2, RUNDC3B, SLC12A2, TMEM256-PLSCR3, TOR1B, CHRNA3, SNAPC3, SACK1H, KRT17, CFAP161, TMEM187, RFX8, NF2, RAB26, SLC39A10, ERMP1, DPY19L1, LRWD1, MPI, SHC2, CREB5,
COX7C, EIF3E, TRAV3, LY6G5C, AGAP2, KRT80, OFD1, SAR1A, GMPPA, RAD51B, TMEM183A, CDK11B, CCAR2, WASHC2C, ZNF35, SAMD15, CREB1, DCK, CNTN6, PARP10, C5, ACSS3, TMX4, POU2AF1, ARID3B,
EML6, SEMA4A, UBXN11, PRDM8, ZNF628, SPEN, PIGX, AK1, STK10, DCAF15, NACC2, ABCF3, CCT6A, VWA7, TBPL1, ZNF600, MRPL35, UNC5B, XKR9, RIMOC1, ATP5MC1, TMEM164, POLR1E, MAOA, MED7,
CSAD, SLC2A12, WDR89, ARHGEF9, SUCLG1, PIGH, SLC6A6, FAM3A, TEX22, UMPS, HACD2, RFFL, NBPF1, IL18R1, PPARGC1A, PRKAB1, BBLN, COL4A2, IL5, NIBAN2, NDE1, MCCC1, HOXB7, ARG1, TTLL12,
CDK12, CDIN1, LMF2, CNKSR3, ATP8B1, TMBIM6, PDE12, ACTR5, MRPL2, RNF32, MC5R, PTPRA, ADIPOR2, MRPL4, XTBD1, ZBED3, ACSL1, NLRC4, TRNAU1AP, AK4, IFI16, POLR3C, RNF38, RAG1, ZNF830,
POMT2, C10orf67, YPEL3, OCLN, MTFMT, OR7A5, ATP2B1, HNRNPR, TOB2, B4GALT1, SELPLG, TRAT1, NKPD1, EHMT2, INO80B-WBP1, GRM1, GAS2, ODAD1, EPHB1, CCAR1, FBXO2, PALLD, PSMB5, CCL2, MAGIX,
SLC52A2, NFE2L1, JKAMP, GRM4, PIGB, VASP, TAMM41, GCC2, TERF2, CFAP276, ARHGEF39, PLAGL2, DAG1, ZNF391, IP6K2, GREB1L, TCTN3, TRAPPC13, FAM151B, NPAS3, KIDINS220, CHMP3, WHAMM, USP24, DEAF1,
PITRM1, CCDC69, CDH5, HPS1, TEX264, NUP155, CHST13, DOCK11, LAX1, MICAL1, GPATCH8, ACAP1, KATNAL2, NUP42, SLC11A2, POLR1C, SLC20A2, STIL, CCNT1, PLAG1, VILL, FBXO34, ESCO1, HOXA13, IFT52,
DBI, PDLIM7, EPB41L3, HYI, RPUSD3, TMPRSS11F, PRSS27, GGA1, DDX55, FHIP1B, VPS33A, ANTXR2, DYRK4, TBC1D22B, TEAD4, FOXRED1, ANKRD18A, PAK2, DTX1, FDXACB1, ORMDL3, PTER, SCAMP3, AMD1, SNX30,
SEC62, MED29, CCNK, PPA2, P2RY6, ZNF140, RCAN1, SESN3, AKTIP, CYP20A1, EIF2A, ARMH4, UMODL1, SCNM1, FBXO7, INSIG1, BICRA, MAP4K5, ZSWIM6, LDLRAD4, CHPT1, PXMP4, UBE2F, L2HGDH, JAK2,
EPHX3, DNAAF19, NCAPG, ITPKC, RHOT2, ITFG1, ERN1, UBE2Q2, CAMK2G, IGSF8, ADAM17, CD83, EEF1AKMT4-ECE2, MPST, CCDC57, UBN1, MRPL44, NUDT15, SH2B3, RPS6KB1, SESTD1, JMJD6, EXOC8, WDFY1, PPP1R16A,
FERRY3, PCNT, LCMT2, PITHD1, MTLN, NIP7, METTL21A, NEK11, LGALS8, C17orf58, NDUFB2, LRRC45, EPB42, IMMP2L, GOLGA2, GPAT4, COX5B, MARVELD3, CAMK2N1, GABPA, VWA5B1, DOP1B, DKKL1, ANAPC2, TENM3,
PTPA, SMPD3, INTU, ZBED8L, NAA10, ZYG11B, CYP3A43, ALG13, CDK5R1, CRTAM, DSTN, NUPR1, NEK2, TNNC1, RTP3, PACSIN2, RSAD1, BCAP29, TSNAX-DISC1, BTBD7, DSN1, CYSTM1, CHST15, GPR156, SIPA1,
TPMT, ARAP3, TENT2, CCNO, SV2A, APBA1, OARD1, MYG1, FASTKD5, TEX12, EIF4EBP3, PKLR, ZNF77, SH3BP5, OSTF1, CCDC6, EFNA3, VARS2, ETNK2, SETMAR, BCL7A, TTLL9, CPLX2, ISG20L2, HNRNPL,
NDRG2, NR4A3, TRRAP, DDIAS, CIITA, ZNF280B, SGSM2, HIBADH, HTRA2, PRICKLE1, VPS72, ARFGEF1, CYBRD1, NR2C2, IL34, ZNF789, RNF20, VWC2L, TMEM209, MIPOL1, RPL22L1, SREBF1, CFAP57, STOML2, NGLY1,
TTC23L, RAD17, PLCXD2, MTX1, MCCC2, WIPI2, ATL1, NOC3L, TMEM126A, FADS3, GRIA3, LNP1, IL10RA, COX11, SYNJ1, THAP7, ENOX2, ZNF44, MORC3, ZDHHC14, GGT7, RAB22A, DYNLL1, ZNF544, KIF11,
CCNDBP1, ARL5B, FANCM, SARAF, KDM2B, ATP1A1, CDK10, PDPK1, CYFIP1, MED11, AURKAIP1, PSORS1C1, SLC35E2B, LYPLAL1, BOP1, MTERF2, RPL7A, DNAJC10, EXOC3L1, SLC35G1, AKT1S1, RHOD, UNK, CYTH2, CST7,
SLC9A8, TSEN15, MRM2, LRRC58, NUCKS1, DGKA, C20orf203, MATR3, MRPL15, IGFBP4, EPB41L4A, SLC25A46, GAB2, NES, KNCN, MYOM2, TMEM17, DUSP19, COL4A1, SLC13A5, CEP78, GALNT6, NDUFB10, BCL2L1, VWA1,
MRPL45, WDR62, APOA1, CDC42EP4, PIK3R2, MARVELD2, LSR, ITGAL, MRPS18B, PMAIP1, TMEM191C, PXMP2, NCOA6, THYN1, PEDS1-UBE2V1, TESC, LSM10, RNF213, ACO2, PABPC1L, SIRPB1, SLC25A36, CEP126, DSTYK, IFFO2
